Organism: Homo sapiens
Source: miEAA, miRTarBase mature

microRNAs (32):
- hsa-miR-1229-5p
- hsa-miR-6791-3p
- hsa-miR-1206
- hsa-miR-21-5p
- hsa-miR-155-5p
- hsa-miR-4772-3p
- hsa-miR-503-5p
- hsa-miR-24-3p
- hsa-miR-3123
- hsa-miR-3132
- hsa-miR-6840-3p
- hsa-miR-129-5p
- hsa-miR-6836-3p
- hsa-miR-4524b-3p
- hsa-miR-197-5p
- hsa-miR-8055
- hsa-miR-1915-3p
- hsa-miR-6764-5p
- hsa-miR-4726-3p
- hsa-miR-6829-3p
- hsa-miR-6778-3p
- hsa-miR-26b-5p
- hsa-miR-6864-3p
- hsa-miR-3925-5p
- hsa-miR-5001-3p
- hsa-miR-4451
- hsa-miR-3672
- hsa-miR-2278
- hsa-miR-26a-5p
- hsa-miR-1253
- hsa-miR-4524a-3p
- hsa-miR-6832-5p

microRNA set: DCAF10
